Methylmalonic Aciduria and Homocystinuria
Homo sapiens, Rat Genome Database disease ontology annotations

Identifier: DOID:9005614
Synonyms: Methylmalonic acidemia with homocystinuria
Parent terms: is a methylmalonic acidemia; is a homocystinuria
Child terms with annotated genes: methylmalonic aciduria and homocystinuria type cblC (4); methylmalonic aciduria and homocystinuria type cblD (2); methylmalonic aciduria and homocystinuria type cblF (1); methylmalonic aciduria and homocystinuria type cblG (1); methylmalonic acidemia and homocysteinemia cblX type (1); Methylmalonic Aciduria and Homocystinuria, cblJ Type (1); Methylmalonic Aciduria and Homocystinuria, cblL Type (1)
Evidence codes: EXP inferred from experiment

Genes annotated directly (2):
- PRDX1 (peroxiredoxin 1): EXP from CTD
- MMACHC (metabolism of cobalamin associated C): EXP from CTD PMID:19700356

Further genes annotated to more specific terms (7):
MMADHC, TSEN54, MTR, HCFC1, LMBRD1, ABCD4, THAP11
